Organism: Pseudomonas aeruginosa PAO1
Source: Gene Ontology annotations
Aspect: molecular function
Evidence codes: IDA direct assay; IEA electronic annotation

Genes annotated directly (1):
- PA3175: enables, IDA PMID:16475788; IEA

GO term: formimidoylglutamase activity
Catalysis of the reaction: N-formimidoyl-L-glutamate + H2O = L-glutamate + formamide.
Identifier: GO:0050415
Synonyms: formiminoglutamase activity
Parent terms: is a hydrolase activity, acting on carbon-nitrogen (but not peptide) bonds, in linear amidines
